Aliivibrio fischeri: curated Gene Ontology annotations
Source: UniProt-GOA
Evidence codes: EXP inferred from experiment; IDA direct assay; IMP mutant phenotype

bioluminescence (biological process, GO:0008218)
- luxE (Long-chain-fatty-acid--luciferin-component ligase): involved in, IMP PMID:6377310
- luxI (Acyl-homoserine-lactone synthase): involved in, IMP PMID:23152924
- luxD (Acyl transferase): involved in, IMP PMID:6377310
- luxY (Yellow fluorescent protein): involved in, IDA PMID:3480518
- luxA (Alkanal monooxygenase alpha chain): involved in, IMP PMID:10913092
- luxC (Long-chain acyl-protein thioester reductase): involved in, IMP PMID:6377310
- luxB (Alkanal monooxygenase beta chain): involved in, IMP PMID:6377310

cellular response to iron ion (biological process, GO:0071281)
- luxR2 (HTH tetR-type domain-containing protein): involved in, EXP PMID:23315731

intracellular signal transduction (biological process, GO:0035556)
- gacA (GacA): involved in, IMP PMID:14645281

lactone biosynthetic process (biological process, GO:1901336)
- luxI: involved in, IDA PMID:8790360

positive regulation of DNA-templated transcription (biological process, GO:0045893)
- luxR (Transcriptional activator protein LuxR): involved in, IDA PMID:1987152

positive regulation of bioluminescence (biological process, GO:1905087)
- luxI: involved in, IMP PMID:10913092
- luxR: involved in, IMP PMID:10913092

quorum sensing (biological process, GO:0009372)
- ainS (acyl-homoserine-lactone synthase): involved in, IDA PMID:10482519

symbiont-mediated disruption of host cellular anatomical structure (biological process, GO:0052008)
- luxI: involved in, IMP PMID:10913092
- luxA: involved in, IMP PMID:10913092
- luxR: involved in, IMP PMID:10913092

O-methyltransferase activity (molecular function, GO:0008171)
- luxI: enables, IMP PMID:23868295
